# response to cyclosporin A

Organism: Mus musculus
Source: Gene Ontology annotations
Aspect: biological process
Evidence codes: IEA electronic annotation; IMP mutant phenotype

Any process that results in a change in state or activity of a cell or an organism (in terms of movement, secretion, enzyme production, gene expression, etc.) as a result of a cyclosporin A stimulus.

Genes annotated directly (3):
- Blvra (biliverdin reductase A): acts upstream of or within, IMP PMID:30657454
- Ccl2 (C-C motif chemokine ligand 2): involved in, IEA
- Mrgpra1 (MAS-related GPR, member A1): acts upstream of or within, IMP PMID:30657454

Identifier: GO:1905237
Synonyms: response to cyclophilin
Parent terms: is a response to nitrogen compound; is a response to oxygen-containing compound
